# Wnt signalosome

Organism: Homo sapiens
Source: miEAA, miRPathDB GO Cellular component mature

microRNAs (5):
hsa-miR-410-3p hsa-miR-135b-5p hsa-miR-744-5p hsa-miR-199a-5p hsa-miR-221-3p
